positive regulation of retrograde protein transport, ER to cytosol
Rattus norvegicus, Gene Ontology annotations

Any process that activates or increases the frequency, rate or extent of retrograde protein transport, ER to cytosol.

Identifier: GO:1904154
Synonyms: positive regulation of protein dislocation from ER; positive regulation of protein retrotranslocation from ER; positive regulation of retrograde protein transport, endoplasmic reticulum to cytosol; up regulation of protein dislocation from ER; up regulation of retrograde protein transport, endoplasmic reticulum to cytosol; up regulation of retrograde protein transport, ER to cytosol
Parent terms: is a positive regulation of protein transport; is a regulation of retrograde protein transport, ER to cytosol
Regulates: positively regulates retrograde protein transport, ER to cytosol
Aspect: biological process
Evidence codes: IEA electronic annotation; ISO sequence orthology

Genes annotated directly (3):
- Bcap31 (B-cell receptor-associated protein 31): involved in, ISO
- Edem1 (ER degradation enhancing alpha-mannosidase like protein 1): involved in, IEA; ISO
- Edem2 (ER degradation enhancing alpha-mannosidase like protein 2): involved in, IEA; ISO
